# GOCC_ESCRT_III_COMPLEX

Organism: Mus musculus
Source: MSigDB 2026.2.Mm, GO cellular component

ESCRT III complex

Members (11):
Chmp1a Chmp1b Chmp1b2 Chmp2a Chmp2b Chmp3 Chmp4b Chmp4c Chmp5 Chmp6 Chmp7

Exact source: GO:0000815
